Organism: Homo sapiens
Source: Enrichr library DisGeNET
Set type: genes associated with a disease
Resource: https://www.disgenet.org

Genes (40):
ACSBG1, AICDA, BCL2, BCL6, CCND1, CCR6, CD19, CD38, CLEC12A, COL9A1, COL9A2, COL9A3, COLEC10, COMP, CXCR5, GPM6A, IGH, IGHV3-69-1, IGHV3OR16-7, IL2, ITGA4, JAK2, LAIR1, LEF1, LOC102723407,
MIR155, MIR15A, MIR21, MME, MS4A1, NOTCH1, NOTCH2, NTF3, PIK3C2B, RAPH1, SCN8A, SELL, SIM1, SLC3A2, VIM

Gene set: Monoclonal B-Cell Lymphocytosis
